# Arginine biosynthesis

Organism: Drosophila melanogaster
Source: FlyEnrichr library KEGG 2019
Set type: genes taking part in a curated pathway

Genes (15):
CG6465, CG6738, Argl, GLS, Got1, CG1640, CG6726, arg, bb8, Got2, Ass, Nos, Gdh, Gs2, Gs1
